# Endothelial cell, Brain, Glioblastoma

Organism: Mus musculus
Source: CellMarker 2.0
Tissue: Brain
Condition: Glioblastoma

Marker genes (3):
- Esam (endothelial cell-specific adhesion molecule): experiment (PMID 34857027)
- Apold1 (apolipoprotein L domain containing 1): experiment (PMID 34857027)
- Cd34 (CD34 antigen): experiment (PMID 34857027)

Cell Ontology: CL:0000115
Papers: DropletQC: improved identification of empty droplets and damaged cells in single-cell RNA-seq data. Genome biology 2021 (PMID 34857027)
